# Cul4-RING E3 ubiquitin ligase complex

Organism: Homo sapiens
Source: Gene Ontology annotations
Aspect: cellular component
Evidence codes: IBA biological aspect of ancestor; IDA direct assay; IEA electronic annotation; IMP mutant phenotype

A ubiquitin ligase complex in which a cullin from the Cul4 family and a RING domain protein form the catalytic core; substrate specificity is conferred by an adaptor protein.

Genes annotated directly (27):
- FBXW5 (F-box and WD repeat domain containing 5): part of, IDA PMID:18381890; IEA
- DCAF8 (DDB1 and CUL4 associated factor 8): part of, IDA PMID:16949367; IBA; IEA
- DDB1 (damage specific DNA binding protein 1): part of, IMP PMID:16949367; IDA PMID:18381890; IDA PMID:28886238; IDA PMID:31492966; 4 more
- DTL (denticleless E3 ubiquitin protein ligase adapter): part of, IMP PMID:16949367
- ERCC8 (ERCC excision repair 8, CSA ubiquitin ligase complex subunit): part of, IMP PMID:16949367; IDA PMID:32355176; IDA PMID:34526721
- DCAF13 (DDB1 and CUL4 associated factor 13): part of, IDA PMID:16949367; IDA PMID:30111536; IDA PMID:31492966; IEA
- TRPC4AP (transient receptor potential cation channel subfamily C member 4 associated protein): is active in, IDA PMID:29779948
- DCAF6 (DDB1 and CUL4 associated factor 6): part of, IDA PMID:16949367; IBA
- DCAF12 (DDB1 and CUL4 associated factor 12): part of, IMP PMID:16949367; IDA PMID:29779948; IDA PMID:31267705; IBA
- DDA1 (DET1 and DDB1 associated 1): part of, IDA PMID:16949367; IDA PMID:28302793; IDA PMID:31686031; IBA
- CUL4A (cullin 4A): part of, IDA PMID:16949367; IDA PMID:18381890; IDA PMID:32355176; IDA PMID:34526721
- CUL4B (cullin 4B): part of, IDA PMID:16949367
- DCAF11 (DDB1 and CUL4 associated factor 11): part of, IDA PMID:16949367; IBA
- DCAF4 (DDB1 and CUL4 associated factor 4): part of, IDA PMID:16949367; IBA
- DCAF17 (DDB1 and CUL4 associated factor 17): part of, IDA PMID:16949367; IBA
- DDB2 (damage specific DNA binding protein 2): part of, IMP PMID:16949367; IEA
- DCAF5 (DDB1 and CUL4 associated factor 5): part of, IDA PMID:16949367; IBA
- DCAF8L1 (DDB1 and CUL4 associated factor 8 like 1): part of, IBA; IEA
- AMBRA1 (autophagy and beclin 1 regulator 1): part of, IDA PMID:33854235; IBA
- DCAF10 (DDB1 and CUL4 associated factor 10): part of, IDA PMID:16949367; IBA
- RBX1 (ring-box 1): part of, IDA PMID:32355176; IDA PMID:34526721
- DCAF15 (DDB1 and CUL4 associated factor 15): part of, IDA PMID:16949367; IDA PMID:28302793; IDA PMID:28437394; IDA PMID:31452512; 2 more
- DET1 (DET1 partner of COP1 E3 ubiquitin ligase): part of, IDA PMID:16949367
- DCAF8L2 (DDB1 and CUL4 associated factor 8 like 2): part of, IBA; IEA
- DCAF7 (DDB1 and CUL4 associated factor 7): part of, IDA PMID:16949367
- DCAF16 (DDB1 and CUL4 associated factor 16): part of, IDA PMID:16949367; IBA
- DCAF1 (DDB1 and CUL4 associated factor 1): part of, IDA PMID:16949367; IDA PMID:28242748; IDA PMID:34259627; IBA

Genes annotated directly: part of, IBA (5):
- DCAF4L2 (DDB1 and CUL4 associated factor 4 like 2)
- DCAF12L1 (DDB1 and CUL4 associated factor 12 like 1)
- DCAF4L1 (DDB1 and CUL4 associated factor 4 like 1)
- DCAF12L2 (DDB1 and CUL4 associated factor 12 like 2)
- WDTC1 (WD and tetratricopeptide repeats 1)

Further genes annotated to more specific terms (7):
ARIH1, CDKN1B, COP1, CRBN, GLMN, PHIP, WDR77

Identifier: GO:0080008
Parent terms: is a cullin-RING ubiquitin ligase complex
Child terms with annotated genes: Cul4A-RING E3 ubiquitin ligase complex (31); Cul4B-RING E3 ubiquitin ligase complex (23)
